frontal lobe dementia
Homo sapiens, Harmonizome dataset HPO Gene-Disease Associations

Link: http://compbio.charite.de/hpoweb/showterm?id=HP:0000727
Set type: phenotype
Association: gene-phenotype associations by mapping disease genes to disease phenotypes
Measurement: association by data aggregation

Genes (7):
TREM2, PSEN1, CHCHD10, TYROBP, CSF1R, MAPT, TBP
